Organism: Bos taurus
Source: Gene Ontology annotations
Aspect: biological process
Evidence codes: IEA electronic annotation

Genes annotated directly (1):
- CER1 (cerberus 1, DAN family BMP antagonist): involved in, IEA

GO term: negative regulation of mesoderm development
Any process that stops, prevents or reduces the frequency, rate or extent of mesoderm development.
Identifier: GO:2000381
Parent terms: is a negative regulation of developmental process; is a regulation of mesoderm development
Regulates: negatively regulates mesoderm development
